CASZ1 (castor zinc finger 1)
Homo sapiens, ChEA3 tissue library, all tissues

Content: genes co-expressed with the factor in samples of this tissue

Co-expressed genes (300):
LRRC18, PLA2G4F, NUMA1, RAI1, TACC2, NHSL3, EPN3, CDC42BPG, MYH14, BICDL2, GRHL2, JUP, PLXNB2, LHFPL1, SLC44A4, FOXA1, PNPLA7, PKP3, EHF, TRIM29, ATP2C2, RBM47, PTPRF, AQP3, CWH43,
RERE, IFFO2, TMPRSS2, ANKRD34B, SLC45A1, C1orf116, EPS8L1, C9orf152, RP11-322E11.1, ST14, EVPL, CNOT12, CLDN4, SEC16A, SNX21, CAMSAP3, CELSR1, DUOX1, TMC4, SPTBN2, ECHDC2, CEP170B, WNK2, ELF3, RP11-420L9.2,
ZNF750, SACK1H, KLK4, ARHGEF5, PKD1P1, RP11-5A19.5, SIPA1L3, DSP, BCAM, MUC4, SH3GLB2, SLC12A7, TNRC18, MARK2, TJP3, PLEKHS1, ABHD2, ESRP2, ARHGEF37, NCOR2, SPINT1, HID1, LCE1C, ITPKC, POF1B,
PRR12, PROM2, RP11-403P14.1, TSC2, OBSCN, B4GALNT3, TSPAN1, CCDC85C, NKX3-1, MS4A8, AC024060.1, KIAA1671, TBC1D8, TRPM4, GOLGA2P10, FLG2, PCNX3, NFIC, KLK2, ADCY6, DUOXA1, UPF1, AQP5, HECTD4, ANO7,
PPL, RP11-958N24.1, VPS13D, KDM4B, KLF5, SCNN1A, FLG, CIC, SRCAP, CGN, PPP1R13L, SLC22A12, RPL29P33, ZSWIM8, ARHGEF34P, JAG2, ELMO3, CALML5, DNAJA4, SLC45A3, NWD1, CROCC, NEURL1B, MYO5B, AC010132.11,
NPM1P27, RPL12P6, EPS8L2, SLC22A23, ATP5MC2P1, CDH1, HS3ST3A1, KIF1C, SLC25A29, CCDC78, TTC38, KMT2D, RRAD, SRRM2, ERBB3, KRTDAP, TNS1, MTND2P16, ARHGEF16, CYB561, MLLT6, NPDC1, PROB1, EPPK1, CERS3,
CLDN3, AR, CCDC17, MLXIP, DCDC2B, SLC9A2, IRF6, DNAH5, PLXNB1, MLPH, WASH5P, CDHR3, PPP1R16A, PRRC2B, HOXB13, ZMIZ2, LENG8, FOXN1, CICP14, LRRC46, ELK4, CDHR1, RP11-40A7.2, GAS2L2, SHROOM3,
HOXC6, TRIM56, TOM1L2, HOMER2, RXRA, PERP, TACSTD2, ALOX15B, WDR90, LSR, KLHL21, CLIC5, LAD1, RP13-824C8.2, AGR3, FOXJ1, MYO15B, CREBBP, ABCA12, PPP1R12B, ALDH3B2, USP54, CFAP157, CIMIP1, COBL,
SVIL, CDS1, FBXW5, CYP4B1, HR, FXYD3, RAB25, LCE2B, STEAP2, ATP2A2, TPPP3, CLXN, C1orf87, VWA1, FAM216B, CFAP70, DDR1, TRAK1, RP11-467J12.4, ALS2CL, FYCO1, UBXN10, MROH1, CLMN, REPIN1,
CANT1, ZBTB42, CRACR2B, OGDH, NR4A1, CFAP45, SH3RF2, ARHGAP39, CLIP1, CACNG6, RALGDS, CROCC2, SLC9A1, DNAH9, DNAAF1, NFIX, VIPR1, DNAI1, MYL5, ATN1, RSPH1, SAXO2, CFAP43, C11orf16, CD164L2,
DSC1, CC2D1A, NECTIN4, SMYD1, CFAP100, WDR38, MYO18A, SPATA18, PKP1, DNAH3, CTNND1, MAP3K6, NUPR1, GNA11, WDTC1, LDB3, DSC3, MED12, AKT1, SNTN, CHD3, LCE1A, ULK1, CIBAR2, BAIAP2L1,
LDLRAD1, CYP2F1, MYO1C, SCNN1B, CCDC33, PRSS22, EPHB3, LRRC71, DNAI2, KMT2B, C6orf132, KDM6B, ALDH3B1, SCGB1A1, KDM2A, FBRSL1, CAPN9, ASPRV1, TCEA3, DRC3, CLUH, PRSS8, MAVS, ESRRA, SREBF1
